# SUIT-2

Organism: Homo sapiens
Source: Harmonizome dataset COSMIC Cell Line Gene CNV Profiles
Set type: cell line
Association: gene-cell line associations by copy number variation of gene across cell lines
Measurement: copy number variation by microarray

Human pancreatic cancer cell line. (BRENDA Tissue and Enzyme Source Ontology, BTO_0003493)

High copy number (1):
NRG1

Low copy number (30):
RBFA, RBFADN, PARD6G-AS1, ADNP2, PARD6G, FAM86C2P, DIPK2B, DUSP21, KDM6A, OR52N5, MIR4767, MACROD2, DEFB4A, MACROD2-AS1, FAM90A7, FAM90A10, SPAG11A, DEFB107B, PUDP, DEFB107A, DEFB105A, ZNF705B, DEFB4B, DEFB104B, DEFB106A,
SPAG11B, DEFB103A, STS, CNTNAP3B, OR52N1
